Organism: Candida parapsilosis CDC317
Source: Gene Ontology annotations
Aspect: molecular function
Evidence codes: IEA electronic annotation

Genes annotated directly (1):
- CPAR2_214150 (uncharacterized protein): enables, IEA

GO term: alpha-ketoglutarate-dependent xanthine dioxygenase activity
Catalysis of the reaction: xanthine + 2-oxoglutarate + O2 = urate + succinate + CO2.
Identifier: GO:0097641
Synonyms: 2-oxoglutarate-dependent xanthine dioxygenase activity
Parent terms: is a 2-oxoglutarate-dependent dioxygenase activity
